microRNA set: RP11-417L19.4
Species: Homo sapiens
Database: miEAA, NPInter mature

microRNAs (4):
- hsa-miR-154-3p
- hsa-miR-3167
- hsa-miR-331-3p
- hsa-miR-876-5p
